Gene set: Lysosomal lumen
Species: Homo sapiens
Database: Harmonizome dataset COMPARTMENTS Curated Protein Localization Evidence Scores 2025
Description: The volume enclosed within the lysosomal membrane. (Gene Ontology, GO_0043202)
Link: http://amigo.geneontology.org/amigo/term/GO:0043202
Set type: cellular component
Association: protein-cellular component associations by integrating evidence from manual literature curation
Measurement: association by literature curation

Genes (89):
- PLD3 (phospholipase D family member 3)
- CD1E (CD1e molecule)
- PDGFRB (platelet derived growth factor receptor beta)
- PPT2 (palmitoyl-protein thioesterase 2)
- ARSA (arylsulfatase A)
- HEXA (hexosaminidase subunit alpha)
- HEXB (hexosaminidase subunit beta)
- OGN (osteoglycin)
- NEU4 (neuraminidase 4)
- GAA (alpha glucosidase)
- PRELP (proline and arginine rich end leucine rich repeat protein)
- CD74 (CD74 molecule)
- CUBN (cubilin)
- MANBA (mannosidase beta)
- GALC (galactosylceramidase)
- SDC1 (syndecan 1)
- SDC2 (syndecan 2)
- SDC3 (syndecan 3)
- SDC4 (syndecan 4)
- ANKRD44 (ankyrin repeat domain 44)
- IDUA (alpha-L-iduronidase)
- LUM (lumican)
- TXNDC5 (thioredoxin domain containing 5)
- EGFL7 (EGF like domain multiple 7)
- GC (GC vitamin D binding protein)
- FMOD (fibromodulin)
- BCAN (brevican)
- GM2A (ganglioside GM2 activator)
- HPSE (heparanase)
- BGN (biglycan)
- SFTPA2 (surfactant protein A2)
- VCAN (versican)
- HSPA8 (heat shock protein family A (Hsp70) member 8)
- HSP90AA1 (heat shock protein 90 alpha family class A member 1)
- CSF3 (colony stimulating factor 3)
- SPAM1 (sperm adhesion molecule 1)
- FUCA1 (alpha-L-fucosidase 1)
- NCAN (neurocan)
- ATP13A2 (ATPase cation transporting 13A2)
- GUSB (glucuronidase beta)
- NAAA (N-acylethanolamine acid amidase)
- IDS (iduronate 2-sulfatase)
- GYG1 (glycogenin 1)
- CBLIF (cobalamin binding intrinsic factor)
- NAGLU (N-acetyl-alpha-glucosaminidase)
- SMPD1 (sphingomyelin phosphodiesterase 1)
- CTSK (cathepsin K)
- CTSL (cathepsin L)
- CTSA (cathepsin A)
- CTSD (cathepsin D)
- CTSF (cathepsin F)
- CTSS (cathepsin S)
- CTSV (cathepsin V)
- GNS (glucosamine (N-acetyl)-6-sulfatase)
- IFI30 (IFI30 lysosomal thiol reductase)
- DCN (decorin)
- GPC6 (glypican 6)
- PPT1 (palmitoyl-protein thioesterase 1)
- NAT8 (N-acetyltransferase 8 (putative))
- LGMN (legumain)
- GPC1 (glypican 1)
- GPC2 (glypican 2)
- GPC3 (glypican 3)
- GPC4 (glypican 4)
- GPC5 (glypican 5)
- NPC2 (NPC intracellular cholesterol transporter 2)
- GALNS (galactosamine (N-acetyl)-6-sulfatase)
- CSPG5 (chondroitin sulfate proteoglycan 5)
- AGRN (agrin)
- MAN2B2 (mannosidase alpha class 2B member 2)
- MAN2B1 (mannosidase alpha class 2B member 1)
- LAMP2 (lysosome associated membrane protein 2)
- ASAH1 (N-acylsphingosine amidohydrolase 1)
- ACAN (aggrecan)
- SGSH (N-sulfoglucosamine sulfohydrolase)
- TCN2 (transcobalamin 2)
- CSPG4 (chondroitin sulfate proteoglycan 4)
- OMD (osteomodulin)
- ACD (ACD shelterin complex subunit and telomerase recruitment factor)
- SCGB1D1 (secretoglobin family 1D member 1)
- CHID1 (chitinase domain containing 1)
- CTSB (cathepsin B)
- HSPG2 (heparan sulfate proteoglycan 2)
- SERPINB13 (serpin family B member 13)
- KERA (keratocan)
- GLB1 (galactosidase beta 1)
- APOB (apolipoprotein B)
- SCARB2 (scavenger receptor class B member 2)
- GBA1 (glucosylceramidase beta 1)
